GO term: ascospore wall assembly
Species: Nakaseomyces glabratus CBS 138
Database: Gene Ontology annotations
Description: The aggregation, arrangement and bonding together of a set of components to form an ascospore wall. During sporulation in Ascomycota, each ascospore nucleus becomes surrounded by a specialized spore wall, formed by deposition of spore wall components in the lumenal space between the outer and inner leaflets of the prospore membrane. An example of this process is found in Saccharomyces cerevisiae.
Identifier: GO:0030476
Parent terms: is a developmental process involved in reproduction; is a spore wall assembly; is a fungal-type cell wall assembly; is a meiotic cell cycle process; part of ascospore wall biogenesis
Aspect: biological process
Evidence codes: IEA electronic annotation

Genes annotated directly (1):
- ECM33 (Ecm33p): acts upstream of or within, IEA
